Gene list: Severe Myopia
Species: Homo sapiens
Database: Harmonizome dataset DisGeNET Gene-Disease Associations
Description: A severe form of myopia with greater than -6.00 diopters. (Human Phenotype Ontology, HP_0011003)
Link: https://www.disgenet.org/browser/0/1/0/C0271183
Set type: disease
Association: gene-disease associations curated from genetic association studies
Measurement: genetic association by data aggregation from genome-wide association and other genetic association studies

Genes (171):
ACAN, ACD, ADAMTS10, ADH7, ADORA2A, AMD1, AMIGO2, ARR3, ATP6V0A2, ATP6V1A, ATP6V1E1, BBS1, BBS12, BCOR, BICC1, BLID, BLTP3B, BMP2, BMP2K, BPTF, C1QTNF9B, CABP4, CACNA1F, CACNA2D4, CCDC102B,
CCN2, CFAP418, CHRM1, CLDN19, CMSS1, CNGB3, COL11A1, COL18A1, COL1A1, COL2A1, COL8A1, COL9A1, COL9A2, CPSF1, CREBZF, CRIPT, CRYAB, CRYBA4, CTNND2, CYP19A1, CYP1B1, DCN, EFL1, EGR1, EPYC,
ERBB3, ESR1, FBN1, FGF10, FGF2, FMOD, FOS, GGCT, GJD2, GNAT1, GNB3, GPR179, GRK1, GRM6, GRM8, GZF1, HGF, HS6ST2, HSD17B6, HSD3B1, IGF1, IGF1R, IGF2, IGFBP1, IGFBP3,
IGFBP4, IL10, INS-IGF2, INSR, IRS1, IRX5, JUN, KCNMA1, KCNQ5, KERA, LAMA1, LAMA2, LOXL3, LPIN2, LRIT3, LRP2, LRPAP1, LTBP2, LUM, MET, MFRP, MIPEP, MMP1, MMP2, MMP3,
MYCBP2, MYOC, NDP, NYX, OPA1, OPN1LW, OPN1MW, OPTC, P3H2, P4HA2, PAX6, PDE6B, PLK3, PLOD1, PLXNA2, PRDM5, PRELP, PRIMPOL, PROM1, PTPRR, RAB28, RAB8A, RARB, RASGRF1, RBFOX1,
RBP3, RDH8, RHO, RIN2, RPE, RPGR, RPL41, RPS26, RRH, RSPO1, SAG, SCO2, SERPINF1, SETD1A, SHISA6, SLC19A1, SLC24A1, SLC39A5, SLITRK6, SMS, SNTB1, SYNGAP1, TBC1D24, TEX28, TGFB1,
TGFB2, TGIF1, TIMP1, TIMP2, TIMP3, TMTC3, TNKS, TRPM1, TTC8, TTR, UMODL1, VDR, VEGFA, VIP, VIPR2, ZC3H11B, ZDHHC24, ZEB2, ZNF469, ZNF644, ZNRF3
